Organism: Homo sapiens
Source: Enrichr library GWAS Catalog 2025
Set type: genes mapped to variants associated with a trait
Resource: https://www.ebi.ac.uk/gwas

Genes (10):
- ZNF701 (zinc finger protein 701)
- CDC20 (cell division cycle 20)
- SBSPON (somatomedin B and thrombospondin type 1 domain containing)
- NEB (nebulin)
- FHIT (fragile histidine triad diadenosine triphosphatase)
- NTF4 (neurotrophin 4)
- CPA2 (carboxypeptidase A2)
- ADAMTS18 (ADAM metallopeptidase with thrombospondin type 1 motif 18)
- HOGA1 (4-hydroxy-2-oxoglutarate aldolase 1)
- PDLIM5 (PDZ and LIM domain 5)

Gene list: ASPARAGINASE-INDUCED ACUTE PANCREATITIS IN ACUTE LYMPHOBLASTIC LEUKEMIA (ONSET TIME)
